# retained

Organism: Homo sapiens
Source: Harmonizome dataset GeneRIF Biological Term Annotations
Set type: biological term
Association: gene-biological term associations from literature-supported statements describing functions of genes
Measurement: association by literature curation

Genes (150):
- ABCA4 (ATP binding cassette subfamily A member 4)
- ACAT1 (acetyl-CoA acetyltransferase 1)
- ADM (adrenomedullin)
- AICDA (activation induced cytidine deaminase)
- ALOX5 (arachidonate 5-lipoxygenase)
- ANO1 (anoctamin 1)
- APC (APC regulator of Wnt signaling pathway)
- APH1B (aph-1B gamma-secretase subunit)
- APOBEC1 (apolipoprotein B mRNA editing enzyme catalytic subunit 1)
- APOBEC3B (apolipoprotein B mRNA editing enzyme catalytic subunit 3B)
- APOBEC3H (apolipoprotein B mRNA editing enzyme catalytic subunit 3H)
- APP (amyloid beta precursor protein)
- AQP2 (aquaporin 2)
- AXIN1 (axin 1)
- BRD2 (bromodomain containing 2)
- BRD3 (bromodomain containing 3)
- BRD4 (bromodomain containing 4)
- C4BPB (complement component 4 binding protein beta)
- C6orf89 (chromosome 6 open reading frame 89)
- CALR (calreticulin)
- CANX (calnexin)
- CBX5 (chromobox 5)
- CCR6 (C-C motif chemokine receptor 6)
- CD38 (CD38 molecule)
- CDC6 (cell division cycle 6)
- CDCP1 (CUB domain containing protein 1)
- CDH1 (cadherin 1)
- CFH (complement factor H)
- CFI (complement factor I)
- CGB3 (chorionic gonadotropin subunit beta 3)
- CHEK2 (checkpoint kinase 2)
- CLN5 (CLN5 lysosomal BMP synthase)
- COL10A1 (collagen type X alpha 1 chain)
- COL6A1 (collagen type VI alpha 1 chain)
- CRH (corticotropin releasing hormone)
- CTLA4 (cytotoxic T-lymphocyte associated protein 4)
- CTNNBIP1 (catenin beta interacting protein 1)
- CXADR (CXADR cell adhesion molecule)
- DCN (decorin)
- DEFB4A (defensin beta 4A)
- DIS3 (DIS3 exosome endoribonuclease and 3'-5' exoribonuclease)
- DIS3L (DIS3 like exosome 3'-5' exoribonuclease)
- ENG (endoglin)
- ERBB2 (erb-b2 receptor tyrosine kinase 2)
- ERO1A (endoplasmic reticulum oxidoreductase 1 alpha)
- ERO1B (endoplasmic reticulum oxidoreductase 1 beta)
- ERP44 (endoplasmic reticulum protein 44)
- ESR1 (estrogen receptor 1)
- F2 (coagulation factor II, thrombin)
- F2RL1 (F2R like trypsin receptor 1)
- F3 (coagulation factor III, tissue factor)
- F5 (coagulation factor V)
- FHIT (fragile histidine triad diadenosine triphosphatase)
- FMR1 (fragile X messenger ribonucleoprotein 1)
- FOSB (FosB proto-oncogene, AP-1 transcription factor subunit)
- FOXP3 (forkhead box P3)
- GATA1 (GATA binding protein 1)
- GATA4 (GATA binding protein 4)
- GATA6 (GATA binding protein 6)
- GFAP (glial fibrillary acidic protein)
- GHSR (growth hormone secretagogue receptor)
- GJA1 (gap junction protein alpha 1)
- GJB1 (gap junction protein beta 1)
- GLRA1 (glycine receptor alpha 1)
- GNRHR (gonadotropin releasing hormone receptor)
- GPAA1 (glycosylphosphatidylinositol anchor attachment 1)
- GRIN1 (glutamate ionotropic receptor NMDA type subunit 1)
- GSK3B (glycogen synthase kinase 3 beta)
- GUCY2D (guanylate cyclase 2D, retinal)
- HRH4 (histamine receptor H4)
- IGHMBP2 (immunoglobulin mu DNA binding protein 2)
- IL10 (interleukin 10)
- IL15RA (interleukin 15 receptor subunit alpha)
- IL17A (interleukin 17A)
- IL22 (interleukin 22)
- IL2RG (interleukin 2 receptor subunit gamma)
- IL7R (interleukin 7 receptor)
- INS (insulin)
- ITLN1 (intelectin 1)
- JAZF1 (JAZF zinc finger 1)
- JKAMP (JNK1/MAPK8 associated membrane protein)
- KLRC3 (killer cell lectin like receptor C3)
- KLRD1 (killer cell lectin like receptor D1)
- KMT2E (lysine methyltransferase 2E (inactive))
- KSR1 (kinase suppressor of ras 1)
- LARS1 (leucyl-tRNA synthetase 1)
- LCA5 (lebercilin LCA5)
- LCK (LCK proto-oncogene, Src family tyrosine kinase)
- LILRB4 (leukocyte immunoglobulin like receptor B4)
- MAP2K1 (mitogen-activated protein kinase kinase 1)
- MAPK1 (mitogen-activated protein kinase 1)
- MAPK3 (mitogen-activated protein kinase 3)
- MC4R (melanocortin 4 receptor)
- MDM4 (MDM4 regulator of p53)
- MET (MET proto-oncogene, receptor tyrosine kinase)
- MMP14 (matrix metallopeptidase 14)
- MMP27 (matrix metallopeptidase 27)
- MST1R (macrophage stimulating 1 receptor)
- MUC4 (mucin 4, cell surface associated)
- NCSTN (nicastrin)
- NECTIN1 (nectin cell adhesion molecule 1)
- NFKB2 (nuclear factor kappa B subunit 2)
- NHEJ1 (non-homologous end joining factor 1)
- OLFM1 (olfactomedin 1)
- OTC (ornithine transcarbamylase)
- PARP1 (poly(ADP-ribose) polymerase 1)
- PAX6 (paired box 6)
- PAX8 (paired box 8)
- PDIA2 (protein disulfide isomerase family A member 2)
- PHF1 (PHD finger protein 1)
- PLAT (plasminogen activator, tissue type)
- PLP1 (proteolipid protein 1)
- POLD1 (DNA polymerase delta 1, catalytic subunit)
- POLE (DNA polymerase epsilon, catalytic subunit)
- POMC (proopiomelanocortin)
- PON1 (paraoxonase 1)
- POR (cytochrome p450 oxidoreductase)
- PRKAR2A (protein kinase cAMP-dependent type II regulatory subunit alpha)
- PRKN (parkin RBR E3 ubiquitin protein ligase)
- PSEN1 (presenilin 1)
- PSEN2 (presenilin 2)
- RPS3 (ribosomal protein S3)
- RUNX1 (RUNX family transcription factor 1)
- RXFP1 (relaxin family peptide receptor 1)
- SERPINA1 (serpin family A member 1)
- SKI (SKI proto-oncogene)
- SLAMF1 (signaling lymphocytic activation molecule family member 1)
- SLC15A1 (solute carrier family 15 member 1)
- SLC25A15 (solute carrier family 25 member 15)
- SLC29A2 (solute carrier family 29 member 2)
- SLC2A4 (solute carrier family 2 member 4)
- SLC40A1 (solute carrier family 40 member 1)
- SLC4A1 (solute carrier family 4 member 1 (Diego blood group))
- SMAD4 (SMAD family member 4)
- SPINT1 (serine peptidase inhibitor, Kunitz type 1)
- STX7 (syntaxin 7)
- SUMF2 (sulfatase modifying factor 2)
- TERT (telomerase reverse transcriptase)
- TGFB1 (transforming growth factor beta 1)
- TGM2 (transglutaminase 2)
- TNFSF13 (TNF superfamily member 13)
- TP53 (tumor protein p53)
- TP63 (tumor protein p63)
- TYROBP (transmembrane immune signaling adaptor TYROBP)
- UMOD (uromodulin)
- VHL (von Hippel-Lindau tumor suppressor)
- VRK2 (VRK serine/threonine kinase 2)
- VWF (von Willebrand factor)
- XIAP (X-linked inhibitor of apoptosis)
- XRCC4 (X-ray repair cross complementing 4)
